# transmembrane transporter binding

Organism: Danio rerio
Source: Gene Ontology annotations
Aspect: molecular function
Evidence codes: IBA biological aspect of ancestor; IEA electronic annotation

Binding to a transmembrane transporter, a protein or protein complex that enables the transfer of a substance, usually a specific substance or a group of related substances, from one side of a membrane to the other.

Genes annotated directly (2):
- cbarpa (CACN subunit beta associated regulatory protein a): enables, IEA
- cbarpb (CACN subunit beta associated regulatory protein b): enables, IEA; IBA

Genes annotated directly: enables, IBA (8):
- cav1 (caveolin 1)
- herpud1 (homocysteine inducible ER protein with ubiquitin like domain 1)
- kcnab2b (potassium voltage-gated channel subfamily A regulatory beta subunit 2b)
- kcne4 (potassium voltage-gated channel subfamily E regulatory subunit 4)
- kcnip1b (potassium voltage-gated channel interacting protein 1b)
- rangrf (RAN guanine nucleotide release factor)
- rnf207b (ring finger protein 207b)
- zgc:162193 (zgc:162193)

Identifier: GO:0044325
Parent terms: is a protein binding
